Organism: Mus musculus
Source: ChIP-Atlas target genes
Method: ChIP-seq peaks within 1 kb of the transcription start site, averaged over public experiments; at most 1,000 genes are listed

Genes ranked by mean peak score (1000):
Denr, Ddx20, Qrich1, Cdk12, Supt5, Zzz3, Banp, Wdr77, Atp5pb, Ireb2, Rps19, Hspa4, Stxbp4, Cox11, Eif4a3, Rbm39, Scamp5, Arf3, Puf60, Akap11, Styxl1, Mdh2, Ddhd2, Ankfy1, Mcts2,
Rraga, Zfp142, Bcs1l, Axin2, Mapk14, Lamp1, Mms22l, Smim10l1, Psmd5, Rictor, Zfp219, Thoc1, Rbm26, Yod1, Slc25a28, Psmb2, Aip, Myef2, Tmem134, Mob1a, Rc3h2, Rnpc3, Eif5, Gtf2a1, Taf1,
Tmem209, Ssmem1, Btbd10, Herc1, Zfp566, Uhrf2, Zbtb2, Haspin, Map3k7, Naa35, Rnf4, Dnajb4, Cyb5r4, B230219D22Rik, Nop14, Grk4, Fubp1, Micos10, Nsun3, Golm2, Coq9, Ciapin1, Get4, Spdl1, Tmco1,
4833439L19Rik, Dzip3, Cip2a, Nptn, Gtf2b, Kazald1, Ggnbp2, Vdac3, Drg1, Zbtb40, Prdx1, Sp5, Marchf7, Cul3, Ube2d3, Atf2, Snx17, Eif2b4, Ercc6l2, Slc35b4, Zcchc14, Rab33b, Phf12, Nudt1, Trappc2,
Ofd1, Smarca5, Znrf3, Ppp4r3b, Cul5, Grb2, Cuedc2, Rps28, Ndufa7, Rpl7a, Med22, Rfesd, Eps8, Kif2a, Wnk1, Ksr2, Cenpt, Slc25a11, Rnf167, Rps3a1, Fam76a, Mysm1, Srsf10, Ttc14, Lsm14a,
Tas1r1, Nol9, Arl2, Rpl12, Lrsam1, Crebzf, Med1, Ormdl3, Kin, Atp5f1c, Rpl26, Atf7, Dnajc27, Upf3a, Spata33, Chmp1a, Tcf25, Copb2, Relch, Pign, Pcmtd1, Tnfrsf19, Slc25a4, Ppm1g, Fadd,
Zfp703, Micu2, Snx5, Mgme1, Asxl1, Nktr, Zkscan2, Pnpla6, Ankmy1, Wdr6, Smdt1, Rpl10a, Dctn2, Hoxa9, Tmem183a, Naa38, Cyb5d1, Glce, Aox1, Cct5, Atpsckmt, Sec62, Ptpn4, Exo5, Coq2,
Brf1, Tspyl1, Pcnt, Srcap, Sipa1l1, Creld2, Alg12, Amotl2, Ubr3, Ska3, Mrpl57, Fam135a, Mfsd8, Gga1, Slc7a2, Zfp91, Lpxn, Wdr27, 1600012H06Rik, Rab6a, Ppfibp2, Gpr176, Trim24, Tpr, Odr4,
Dbr1, Matr3, Tubgcp5, Prpf4, Cdc26, Septin7, Mrps7, Gga3, Tcf3, Lrtm1, Slc39a7, Rxrb, Slc17a8, Sec23ip, Usp47, Mpc2, Dcaf6, Hnrnph3, Icmt, Sphk2, Tmem129, Tacc3, Pbld2, Slc39a9, Erh,
Abi1, Usp53, Nr1d1, Bzw1, Gpr19, Ptges3, Abhd18, Fzd6, Phospho1, Slc15a4, Luc7l2, Rps7, Ppme1, C2cd3, Aebp1, Dars1, Ifngr2, Sugp1, Mau2, Mob1b, Uqcc6, Sec31a, Rbm25, Sf3a2, Plekhj1,
Nucleolin, Wdr73, Ppp1r2, Mylk3, Ncoa4, Nprl3, Srp72, Atg4c, Stag3, Gpc2, Zfp775, Asph, Ncapg2, Asmt, Supt16, Trim37, Mettl16, Suv39h1, Arl2bp, Hsbp1, Chuk, Edrf1, Etfa, Mcpt9, Pla1a,
Cct8, Clptm1, Mrtfb, Mafg, Lgr5, Pibf1, Dis3, Bclaf1, Yipf3, Polr1c, Npm1, Cdc5l, Slc5a6, Atraid, Zfp512b, Ssbp1, Spsb3, Nubp2, Serbp1, Tpra1, Foxp1, Exosc10, Sap18b, Sap18, Polr2b,
Noa1, 1110004F10Rik, Gpatch3, Cep350, Zfp12, Sh3kbp1, Cp, Cd53, Smarcd2, Cma2, Vps4b, Gdi2, Xpc, Lsm3, Cd2ap, Nabp2, Kbtbd3, Aasdhppt, Ramac, Smg5, Ikzf5, Acadsb, Rpp38, Cyc1, Por,
Krtap1-5, Plekhg2, Lrif1, Rfx1, Mettl8, Dcaf17, Pim1, Zdhhc5, Ttc32, Taok1, Ttc3, Pigp, Lsm8, Rpf2, Rab5c, Hjurp, A730008H23Rik, Dynlt2a2, Dynlt2a3, Dars2, Dgke, Tmem116, Erp29, Usp36, Bckdk,
Smpd3, Srp19, Akap1, Nsd3, Agl, Mbtps1, Rmi1, Hnrnpk, Josd2, Adss, Adnp, Tasor2, Ism2, Ehd1, Sumf1, Cnbp, Chic2, Tnks2, Ermardl2, Hells, Tcte3, Pradc1, Cct7, Nkrf, Ralbp1,
Timm13, Srsf5, Dffa, Stn1, Stk38l, Dido1, Wrap53, BC004004, Ino80, Sacs, Srsf4, Ermardl1, Mon1b, Ppm1d, Gid8, Thap7, Cacybp, Scg3, Tssc4, Pkm, Smc1b, Zmym3, Inf2, Nrbf2, Laptm4a,
Rbpj, Pop7, M6pr, Zfp827, Sprtn, Exoc8, Ermard, Ckap2l, Nr4a1, Atp5mc1, Hyou1, Zfp286, Tmem107, Trim59, Ogt, Gpbp1, Pon2, Cox20, Fstl1, Snapin, Il17rd, Mrpl40, Hira, Yy1, Trim41,
Sptlc2, Pmf1, Ap2a2, Usp37, Cnot9, Fmn1, Nf2, Trappc1, Cntrob, Nup58, Tcf7, Gjb4, Fsip1, Stx4a, Huwe1, Pafah2, Cep85, Nup107, Nrep, Ptprs, Msra, Prkaa1, Chaf1a, Smndc1, Coq10a,
Nol11, Ints13, Fgfr1op2, Pam16, Rimklb, Thap1, Mak16, Tmx3, Ccnb1, Ccdc62, Sharpin, Maf1, Frmd6, Dmp1, Tab2, Poldip3, Lims1, Cdc45, Micu3, Kpna2, Pik3r2, Mre11a, Ankrd49, Tdp2, Acot13,
Polr3h, Eaf2, Man1a, Pcm1, Lyrm7, Ube3a, Poglut2, Bivm, Hsd17b7, Zfp317, Sec63, Wrnip1, Csnk1g3, Rel, Eml5, Camk2d, Zfp354b, Cdk17, Ube2e3, Gspt1, Ergic2, Rev1, Gucy2g, Map2k2, Rbm15,
Gmppa, Fam169b, Nfyc, Ncapg, Ddx3x, Commd1, Timm17a, Sfrp4, Nanp, Slc20a1, Ahctf1, Trp53, Rpl17, Pals1, Nudt2, Kif24, Aff4, Ube2h, Angpt1, H1f8, Adamtsl4, Mmaa, Dnajc12, Ankrd17, Timmdc1,
Ppp1r12a, Nup62, Il4i1b, Atf5, Tmem53, Armh1, Colec12, Dguok, Xrra1, Spcs2, Spint2, Kpna1, Diaph2, Thada, Limk2, Mrnip, Rnf19b, Ptov1, Arid3a, Cdx1, Cnpy2, Sh2b1, Gtpbp2, Csde1, Cry1,
Erlin1, Eeig1, Cry2, Gtf2i, Churc1, Etv6, Tmem127, Ciao1, Rbm4, Ttll13, Mgst1, Atxn10, Cd2bp2, Lcmt2, Mapda, Rps2, Lrrc36, Kctd19, Shb, Oasl1, Epc2, Pou4f1, Lyrm4, Fars2, Snrpg,
Mrps14, Omd, Nmd3, Tigit, Map10, Mtf2, Sbno1, Tmem41b, Pdia4, Thap11, Rpl27a, Sowahc, Septin10, Rmp64, Rrn3, Sfr1, Srsf7, Etf1, Utp3, Ftdc2, Prdx4, Nucks1, Tuba1a, Spg11, Gclm,
Slc12a2, Cand1, Naa25, Fam107b, Ift46, Zfc3h1, Thap2, Cmss1, Ier5l, Cdc20, Smim15, Sspn, Gm27021, Emc8, Cox4i1, Prrc1, Ifrd1, Gmfb, Ska2, Prr11, Cenpb, Casp12, Tab3, Haus1, Ltbp1,
Lox, Yipf5, Akap13, Rapgef6, Spag16, Setdb2, Gm45935, Cab39l, Txndc9, Eif5b, Ninl, Bkgd, Hrob, Pkig, Crtc1, Carmil1, Vamp3, Ccnt1, Dclk1, Ssr4, Idh3g, Slc35f5, Pds5a, Peli1, Mpp4,
Csnk1a1, Med15, Dcaf1, Ralgapb, Bola1, Mex3c, Hnrnpd, Haus4, Rbm33, Vmac, Ndufa11, Septin9, Strip1, Foxp2, Mbd6, Ankrd13c, Amd2, Amd1, Cds2, Mars1, Phf5a, Cdkn2aip, Aco2, Cdcp3, Akr1b1,
Atf4, Itprid2, Ints9, Hmbox1, Camk2g, Zfp346, Shprh, Kng2, Ate1, Yif1b, Plod2, Rnf5, Pxmp2, Pole, Hdac6, Ttc7, Deptor, Cltc, Acoxl, Akt2, Usp22, Ndufb5, Mrpl47, Scel, Runx2,
Tmem185a, Ythdc1, Siral2, Abcc5, Rfc5, Ost4, Smarcad1, Riok2, Dhx9, Josd1, Socs1, Shc1, Col18a1, Cks1b, Dohh, Cabin1, Srebf1, Fancc, H3f3a, Taf11, Ephb3, Bcas3, Ubb, Rps6, Fyco1,
Cdk5r1, Dyrk3, Spc25, Cbx1, Gtf2f2, Ptgr2, Usp5, Vps11, Aig1, Prcc, Taf1d, Snrpe, Fam234a, Clic4, Ctif, Cirbp, Vmp1, Ptrh2, Calm3, H2ac20, Hspa12a, Eno4, Nup133, Nmt1, Dhrs13,
Troap, Emilin2, Srrt, Myorg, H2bc21, Rpl23a, Psph, Cct6a, Atxn2l, Ppil3, Nif3l1, Tmpo, Srsf3, Eif2s2, Drap1, AI837181, Coa3, Cntd1, Smim3, Tlk2, Fam185a, Ccdc146, Clba1, Kmt2b, Zfp53,
Sc5d, Myh9, Scmh1, Edn1, Ambra1, Shox2, Tex9, Iqub, Wdr89, Tmod3, Ndufv1, Crybb1, Dck, Canx, Sat1, Siah1b, Wwtr1, Tbc1d1, Mmp27, Rbm4b, Mtfr1l, Fbxw11, Steap2, Crem, Cetn3,
Cdca3, Ccnj, Osbp, Nutf2, Polr2e, Mcl1, Bod1, Cdkn2a, Me2, Prkdc, Mcm4, Cc2d1b, Igdcc3, Frat2, Mccc2, Echdc3, Rad23a, Smg7, Selenoh, Magoh, Rab5a, Mepce, Spryd4, Kbtbd6, Adgrf5,
Rfwd3, Ahcyl1, Tcf7l1, Mtch2, Elk4, Rpl19, Eif2ak2, Larp4b, Top3a, Smcr8, Rbm10, Ndufb11, Prr7, Rnf44, Zdhhc17, Rabgap1, Serpina3g, Serpina3f, Nolc1, Crebl2, Slc30a6, Kng1, Rhbdd3, Ewsr1, Pcid2,
Cul4a, Pitpnc1, Gramd1a, Atg16l1, Gm4861, Ythdf1, Tcea1, 4930447C04Rik, Zfp1, Tbce, Zfp532, Txnl4b, Dhx38, Hspa1l, Hspa1a, Glt8d2, Eed, Chst12, Get1, Pgap1, Smarca4, Rpl35, Zfp143, Twnk, Jtb,
Polg, Ncaph, Oaz2, Ccdc80, Ube2d2a, Ntaq1, Faf2, Acot1, H4c1, Zmiz1, Klf4, Ticam1, Btrc, Ifrd2, Myo9b, Haus8, Rpl37, Itpr1, Fyn, Spty2d1, Acadl, Nap1l4, Kdm3a, Bhlhe40, Notch2,
Kdf1, Gm42323, Khsrp, Osbpl9, Tial1, Zpbp, Pip5k1c, Cops3, Asap1, Mrpl43, Ash2l, Caprin1, Zswim6, Ap4e1, Thnsl1, Ppp1r15b, Enkur, Ubxn8, Rab35, Myo10, Saxo6, Taf15, Lrrc4c, Adcy10, Pbk,
Nr1h5, Stoml2, Lipt1, Lgals8, H6pd, Leng8, Efs, Dennd1b, Atosa, Dennd2c, Ube2f, Mrpl15, Tsc22d1, Clec2d, Retreg2, Cnppd1, Sgf29, Rnf13, Clasp1, Serpinb6a, Ripk1, Cnot3, Drc4, Clcn3, Zfp787,
Cfap97, Slc35d2, Lipe, Ip6k2, Ece1, Cd24a, Kctd5, Tmem65, Sfi1, Vps35, Orc6, Pdk4, Ly6c1, Timm22, Hspa9, Cdk11b, T, Zswim7, Ttc19, Hinfp, Cdt1, Stag1, Atrnl1, Megf8, Zfp445,
Nradd, Srrm2, Zfp398, Trmt9b, Bms1, Fbxo8, Dusp11, Cep44, Ints7, Dtl, Tmem248, Trpm3, Rps15, Tead1, Nsun4, Ercc6, Oga, Raph1, Mmgt2, Lrrc75a, Chordc1, Wbp11, Tfip11, BC049715, Snrnp70

Factor: Tcf4 (transcription factor 4)
